# dimethyl selenide methyltransferase activity

Organism: Mus musculus
Source: Gene Ontology annotations
Aspect: molecular function
Evidence codes: IDA direct assay; TAS traceable author statement

Catalysis of the reaction: S-adenosyl-L-methionine + dimethyl selenide = S-adenosyl-L-homocysteine + trimethylselenonium.

Genes annotated directly (1):
- Inmt (indolethylamine N-methyltransferase): enables, IDA (part of selenium compound metabolic process; occurs in cytosol; has output trimethylselenonium) PMID:3350800; TAS

Identifier: GO:0098615
Parent terms: is a methyltransferase activity
